# protein complex localization (GO:0031503)

Organism: Caenorhabditis elegans
Source: WormEnrichr library GO Biological Process GeneRIF Predicted zscore
Set type: genes predicted for the term from their co-expression with genes already linked to it

Genes (200):
alg-2, amx-1, ani-1, apr-1, arrd-4, asd-1, attf-2, baz-2, bed-1, bet-2, bltp-2, brf-1, C05D9.7, C50B6.3, C50F2.2, C52B9.8, cam-1, capg-1, cbp-1, ccr-4, cdc-14, cdc-25.2, cdh-4, cdl-1, ced-4,
ced-9, ceh-44, ceh-58, cfp-1, chd-3, chd-7, chdp-1, cht-1, citk-1, citk-2, cls-3, cnt-2, coh-1, crb-1, csb-1, csk-1, cya-1, cyk-4, daf-1, daf-19, dcap-2, dip-2, dpff-1, dpy-21, dpy-27,
dpy-28, dscc-1, ebax-1, EEED8.15, efl-1, efn-4, egl-27, elks-1, emb-5, ergo-1, eya-1, F12F6.1, F31A3.5, F46H5.4, F54D5.5, fbxc-51, gei-4, gex-2, gon-4, grld-1, hcp-6, hel-1, hmp-1, hmp-2, hmr-1,
hrpa-1, hrpr-1, hsr-9, hst-6, htz-1, icp-1, igcm-3, ing-3, inx-3, isw-1, jhdm-1, jmjd-2, K10C3.4, kle-2, lag-1, lat-1, let-418, let-526, let-711, lex-1, lin-36, lin-54, lsd-1, lsy-12, mab-20,
maco-1, magi-1, mbk-2, mcd-1, mcm-7, meg-2, mel-11, mep-1, mes-4, mig-14, mig-38, mrck-1, mrg-1, mtm-3, mys-1, nhr-20, nlr-1, noca-1, nono-1, npp-10, npp-8, nrd-1, nurf-1, otub-4, panl-3,
pbrm-1, phf-10, picc-1, pig-1, pis-1, pkn-1, plk-1, pola-1, pqe-1, pqn-41, pqn-59, pqn-65, pqn-87, prp-8, ptp-3, R09F10.3, rbr-2, ric-8, rif-1.1, rig-4, sam-10, sax-3, sax-7, scc-1, scc-3,
sdc-1, set-16, sin-3, smc-3, smk-1, snrp-200, snx-27, sop-2, spat-3, spc-1, src-1, srgp-1, ssl-1, sumv-1, sup-17, sup-26, sur-2, swsn-1, swsn-2.2, swsn-4, swsn-7, T09B4.5, T09B9.1, T26C12.3, tag-266,
tam-1, tba-1, ten-1, tlk-1, tol-1, top-2, trcs-2, tres-1, trpp-9, ubr-5, ulp-2, unc-40, unc-59, unc-71, unc-84, vab-1, W05H9.2, W05H9.4, wnk-1, xpo-1, Y42H9AR.4, Y50D7A.8, Y77E11A.7, zen-4, zfp-1
